Organism: Mus musculus
Source: Enrichr library ChEA 2022
Set type: target genes near binding peaks of a transcription factor in ChIP experiments
Resource: https://maayanlab.cloud/chea3/

Genes (1180):
Aasdhppt, Abcb8, Abcd4, Abcf2, Abhd11, Abi2, Abt1, Abtb1, Abtb2, Acadl, Acbd3, Acbd5, Acbd6, Acly, Acot4, Acp6, Acsl3, Acss2, Actr10, Actr3, Adam17, Adar, Adat1, Afg2a, Ahsg,
Aldh18a1, Aldh7a1, Alg14, Alg8, Alg9, Aloxe3, Als2, Amd1, Anapc1, Angel2, Ankrd13a, Ankrd49, Anp32e, Anxa7, Ap1b1, Ap1g1, Ap1m1, Ap1m2, Ap2a2, Ap2b1, Ap3m1, Ap3m2, Ap3s1, Ap4s1, Apc,
Aph1a, Aqp9, Aqr, Araf, Arf4, Arhgap11a, Arhgap12, Arhgap15, Arhgap17, Arhgap18, Arhgap10, Arhgap28, Arhgap4, Arhgef3, Arid3b, Arid5a, Arid5b, Arih1, Arih2, Arl2, Arl4a, Arl6, Arl6ip5, Armc8, Arnt,
Arrdc3, As3mt, Ascc1, Asf1a, Asf1b, Asl, Aspm, Aste1, Astl, Asxl2, Atad1, Atad3a, Atf1, Atf4, Atf7, Atg16l1, Atg4b, Atp11b, Atp2c1, Atp6v0a1, Atp6v0d1, Atp6v1a, Atp6v1h, Atrx, Atxn1,
B3gnt5, B4galnt1, Baz2b, Bbs2, Bbx, Bcas2, Bcl10, Bcl7a, Bclaf1, Bet1, Bet1l, Bid, Blcap, Blvra, Blzf1, Bmp2k, Bnip2, Bola1, Bop1, Brf2, Brms1l, Brpf1, Bsdc1, Btf3l4, Bub1,
Bzw1, Bzw2, Cab39, Cab39l, Cad, Calr, Calu, Capn7, Capns1, Capzb, Casp9, Catsper2, Ccdc22, Ccdc25, Ccdc32, Ccnd2, Ccndbp1, Ccne2, Ccng1, Ccng2, Ccnl1, Ccpg1, Ccr1, Cct3, Cct8,
Cd164, Cd34, Cd53, Cd68, Cd69, Cdc25a, Cdc26, Cdc34, Cdc5l, Cdc6, Cdca2, Cdk2ap2, Cdk4, Cdk5rap2, Cdk5rap3, Cdk7, Cdk8, Cdkal1, Cdkn2c, Cdr2, Cebpd, Cebpe, Cebpz, Cenpa, Cep57,
Cggbp1, Chchd3, Chchd5, Chchd6, Chd4, Chek1, Chek2, Chkb, Chm, Chmp7, Cirbp, Cited2, Ciz1, Ckap2, Cklf, Cks2, Clcn3, Clcn7, Cldn12, Clec4d, Clec4e, Clec9a, Clk3, Clk4, Cln3,
Clpb, Clpp, Clptm1, Clspn, Clta, Cltc, Cmtm8, Cnksr3, Cnot2, Cnot6l, Cnot7, Cog3, Commd1, Commd5, Copg2, Cops5, Cops6, Copz1, Coq3, Coq7, Coq9, Coro7, Cox5b, Cox6a1, Cox7a1,
Cox7a2, Cox7b, Coxfa4, Cpa3, Cpne3, Cpsf3, Cpsf6, Creg1, Crk, Crlf3, Crot, Crtc3, Cryba4, Cryzl1, Cs, Csk, Csnk1a1, Csnk1d, Csnk1g1, Csnk1g2, Ctdsp1, Ctse, Cuedc2, Cul2, Cul4b,
Cwf19l2, Dag1, Dbp, Dcps, Dctn6, Dcun1d1, Dcun1d3, Dcun1d5, Ddx18, Ddx24, Ddx3y, Ddx42, Ddx54, Ddx56, Ddx6, Depdc1b, Derl1, Dguok, Dhodh, Dhrs3, Dhrs7b, Dhx15, Dhx16, Dhx29, Dhx33,
Dhx34, Dhx36, Dhx38, Dhx8, Dap3, Dlx2, Dnaja1, Dnaja3, Dnajb12, Dnajb4, Dnajb7, Dnajc1, Dnajc10, Dnajc5, Dner, Dnttip1, Dock8, Dpagt1, Dpf2, Dph5, Dpy19l1, Dstn, Dtl, Dtymk, Dus3l,
Dus4l, Dusp23, Dusp6, Dynlrb1, Dyrk3, E2f4, E4f1, Eaf1, Ebp, Ech1, Echdc1, Echs1, Eef1g, Egln2, Egr2, Eif1ax, Eif2ak3, Eif2b2, Eif4ebp2, Eif4enif1, Elac2, Elf3, Elovl4, Ensa, Entpd5,
Epc1, Eral1, Erbb3, Ercc1, Ercc6l, Esrra, Etf1, Ewsr1, Exoc2, Exoc7, Ext2, F2rl2, Fads1, Fanca, Fancb, Fancm, Fap, Fars2, Fbl, Fbp2, Fbxl19, Fbxl4, Fbxo33, Fbxo36, Fbxo4,
Fbxo46, Fbxo5, Fbxo8, Fbxo9, Fcgr2b, Fem1a, Fen1, Fip1l1, Fkbp7, Flad1, Flcn, Fnbp4, Frat1, Fstl5, Fubp1, Fundc1, Fut8, Fxn, Fyco1, Gabarap, Gabarapl2, Gadd45gip1, Galk2, Galnt1, Gata3,
Gbf1, Gdf9, Gdi2, Galt, Ghitm, Git2, Glipr1, Glo1, Glud1, Gmds, Gmeb2, Gmfb, Gmpr2, Gna12, Gna13, Gna14, Gnai2, Gnai3, Gnas, Gne, Gng5, Gnl3, Gnl3l, Gnpat, Golph3l,
Golt1a, Golt1b, Gopc, Gosr1, Got2, Gp1ba, Gp5, Gpr108, Gpr141, Gpr171, Gpr19, Grb2, Gse1, Gsk3b, Gspt1, Gss, Gstm1, Gstt2, Gtf2a1, Gtf2e1, Gtf2h2, Gtpbp1, Gzmb, Hadhb, Havcr2,
Hax1, Hbp1, Hcls1, Hdac10, Hdac2, Heatr1, Helb, Hes6, Hexim1, Hhex, Hibch, Higd2a, Hip1, Hmbs, Hmg20a, Hmgcr, Hmmr, Homer1, Cpd, Hook3, Hps5, Hs2st1, Hsd17b12, Hspa8, Htr1a,
Huwe1, Hyal2, Hyou1, Icam5, Id2, Idh1, Ier3ip1, Ifit2, Ifitm2, Ifngr1, Ift172, Ift57, Ift80, Igsf3, Il1rl1, Il2, Il2rg, Il6, Ilf3, Ilkap, Imp4, Impa1, Impact, Incenp, Ing1,
Ing3, Ing4, Ipmk, Ippk, Iqcg, Irak1, Ireb2, Irf2bp1, Itpkc, Itsn2, Ivns1abp, Jak2, Josd1, Katnal1, Katnb1, Kazald1, Kbtbd3, Kcnab3, Kcnd2, Elk1, Kcnrg, Kctd7, Rbp2, Kif22, Kif2c,
Kifap3, Klf16, Klhdc1, Klhdc3, Klhl15, Klhl23, Klhl24, Klhl6, Klrc2, Kpna1, Kpna6, Kptn, Lamp2, Laptm4b, Las1l, Leng8, Lgals9, Lilrb4a, Limk2, Lims1, Lipe, Lmln, Lrp10, Lrp4, Lrpap1,
Lrrc23, Lrrc42, Lrrc57, Lrrc8a, Lrrc8b, Lrrfip1, Lrrk1, Lrrn3, Lsg1, Lsm2, Lsm4, Lst1, Lta4h, Luc7l, Luc7l2, Lyn, Lysmd1, Lztfl1, Mad1l1, Mad2l1, Mad2l1bp, Mad2l2, Map2k5, Map2k7, Map3k8,
Mapkbp1, Mapre2, Mat2a, Mat2b, Matr3, Pcm1, Mccc1, Mcm3, Mcrs1, Me2, Med18, Med28, Med6, Mef2d, Meis1, Mettl3, Mettl4, Mfap1a, Mfge8, Mib1, Mkln1, Mlh1, Mllt3, Mgat2, Morf4l2,
Mospd3, Mpdu1, Mppe1, Mpv17l, Mpzl1, Mr1, Mrpl1, Mrpl10, Mrpl18, Mrpl24, Mrpl28, Mrpl3, Mrpl33, Mrpl45, Mrpl52, Mrpl54, Mrpl55, Mrps10, Mrps16, Mrps17, Mrps21, Mrps30, Ms4a2, Msh5, Msh6,
Msrb2, Mst1r, Mtdh, Mthfs, Mtif2, Mtmr12, Mtmr4, Mtmr9, Mtrf1l, Mxd1, Mxd3, Mycbp, Myct1, Myh9, Myl4, Myl6, Mynn, Myo6, Nanp, Nckap1l, Ncln, Ncor1, Ndel1, Ndufa9, Ndufb3,
Ndufb4, Ndufb9, Ndufs3, Ndufs7, Necap1, Nedd4, Nedd9, Nek2, Nek3, Nek9, Neu1, Nf2, Nfatc2ip, Nrf1, Nfil3, Nfx1, Nfya, Nicn1, Nipa2, Nipbl, Nit2, Nkrf, Nlk, Nln, Nme5,
Nmt1, Myc, Nono, Nosip, Npc2, Npdc1, Npr1, Nqo2, Nr4a2, Sf1, Nrgn, Nrip1, Nrm, Nsfl1c, Nucb1, Nucks1, Nudt13, Nudt19, Nudt21, Nufip2, Nup153, Nup54, Nutf2, Nxn, Oaz1,
Ogt, Oit3, Opa1, Opa3, Oprd1, Ormdl3, Osbpl8, Osbpl9, Osgep, Ostf1, Ostm1, Otud6b, Otx1, Oxnad1, P2rx3, P2ry10, P2ry13, Pabpc1, Pafah1b2, Paip2, Pak1ip1, Papolg, Paqr7, Pax6, Paxip1,
Pcbp1, Pccb, Pcdh7, Pcdhb4, Pcf11, Pcgf6, Pcmt1, Pde6d, Pdgfb, Pdhb, Pdk3, Pdss1, Pdzd8, Pecam1, Pef1, Peli1, Pgm1, Pgm2, Phactr4, Phf12, Phf5a, Phgdh, Phkb, Phlda1, Phospho2,
Phpt1, Phtf1, Phtf2, Phyh, Picalm, Pigk, Pik3cg, Pim1, Pip5k1b, Pirb, Pitpnc1, Pkig, Pla2g4a, Pla2g6, Plaa, Plaur, Plekhb1, Plekhb2, Plekhg3, Plekhm1, Plekho1, Plk4, Plrg1, Plscr2, Plxna2,
Pmm2, Pms2, Pmvk, Pnn, Pnrc1, Pogz, Pola2, Pold4, Poldip3, Pole2, Polg2, Polq, Polr2a, Polr2f, Pom121, Pop4, Pop5, Pou2f1, Ppcdc, Ppid, Ppie, Ppm1a, Ppm1d, Ppm1g, Ppm1k,
Ppm1l, Ppme1, Ppp1r10, Ppp1r7, Ppp1r8, Ppp2ca, Ppp2r1a, Ppp2r5c, Ppt1, Ppwd1, Pqbp1, Prcc, Prcp, Prdm4, Prdx1, Preb, Prepl, Prkab2, Prkacb, Prkar2b, Prkd2, Prmt5, Prpf18, Prpf4, Prpf40a,
Prpf8, Prr11, Psd4, Pskh1, Psma1, Psma6, Psmb1, Psmb3, Psmb6, Psmc1, Psmd4, Psmd5, Psmd8, Pstk, Ptbp1, Ptch1, Ptdss1, Pten, Ptk2b, Ptp4a1, Ptpn2, Ptpn22, Ptprc, Ptprj, Pxmp2,
Pxmp4, R3hdm1, Rab19, Rab21, Rab27a, Rab27b, Rab38, Rab3gap1, Rab4b, Rab8a, Rabepk, Racgap1, Rad18, Rad21, Rad23a, Rad23b, Rad52, Ralbp1, Ranbp17, Ranbp2, Ranbp6, Ranbp9, Rangap1, Rap2c, Rapgef5,
Rasa2, Rbbp5, Rbm4, Rbm6, Rbpms, Rcbtb2, Rcc2, Rdh11, Rdm1, Recql, Rest, Rexo4, Rgs1, Rgs10, Rgs18, Rgs9, Rhoa, Rhob, Rhobtb3, Ric8b, Riok3, Ripk1, Rnase4, Rnaseh2a, Rnf111,
Rnf121, Rnf135, Rnf149, Rnf38, Rnf4, Rngtt, Rnps1, Rpia, Rpl10, Rpl13, Rpl13a, Rpl18a, Rpl22l1, Rpl23, Rpl24, Rpl3, Rpl32, Rpl36a, Rpl37a, Rpl38, Rpl39, Rplp1, Rpn1, Rpp38, Rpp40,
Rps12, Rps18, Rps19, Rps21, Rps26, Rps27a, Rps27l, Rps6ka5, Rraga, Rragc, Rras, Rsbn1, Rsrc1, Rtn4, Ruvbl1, Cabp1, Samm50, Samsn1, Sart1, Saxo6, Sbds, Sc5d, Scarb2, Scfd1, Scn11a,
Scpep1, Scrn2, Scyl2, Sdcbp, Sdccag8, Sdf2, Sec14l1, Sec23a, Sec23ip, Sec24c, Sell, Serf2, Sesn2, Sf3b5, Sfpq, Sgk3, Sh2d1b1, Sh3bgrl, Shkbp1, Shprh, Six1, Slc10a3, Slc11a1, Slc12a6, Slc13a2,
Slc16a1, Slc16a10, Slc16a11, Slc16a13, Slc25a19, Slc25a25, Slc27a2, Slc2a6, Slc30a9, Slc31a1, Slc35a5, Slc35b1, Slc37a4, Slc38a12, Slc39a10, Slc39a6, Lat2, Slmap, Smap1, Smarca4, Smarcal1, Smndc1, Smug1, Snrpa, Snrpb,
Snx10, Snx11, Snx14, Snx15, Snx6, Socs4, Sort1, Sox4, Sp1, Spag7, Spn, Spop, Sptlc2, Srebf2, Srm, Srpk2, Srprb, Ssbp1, Ssbp3, Ssh2, St3gal4, Stard3nl, Stat2, Stat3, Stat5b,
Stim1, Stk11ip, Stk35, Stk38, Stk40, Stoml2, Strap, Stub1, Suclg1, Sumo2, Supt6, Syk, Syncrip, Synj2, Syvn1, Taf5, Tal1, Tasp1, Tatdn2, Tax1bp1, Tbc1d10b, Tbc1d15, Tbc1d5, Tbcc, Tbce,
Tbl1x, Tbl2, Tbp, Tbpl1, Tcea2, Tcerg1, Tcp11l2, Tdp1, Tesk2, Tfg, Tfip11, Tgfbr2, Thap7, Thnsl1, Timm10, Timm17a, Tkt, Tle3, Tle4, Tlr1, Tm2d2, Tm9sf4, Tmed1, Tmed2, Tmem101,
Tmem11, Tmem59, Tmem62, Tmem63a, Tmem68, Tmem69, Tmem87a, Tmsb4x, Tmtc2, Tnfaip1, Tnfaip3, Tnfaip8l2, Tnfrsf12a, Tnip2, Tnks, Tnpo2, Tnrc6b, Tob1, Tomm40, Tomm40l, Top2a, Top3b, Tpp1, Tpp2, Traf3ip3,
Traf7, Trappc3, Trappc6a, Trib1, Trim16, Trim25, Trim33, Trim56, Trip10, Trnt1, Trpm7, Trps1, Trpv2, Tsc22d1, Tsen34, Tsga10, Tspyl1, Ttc1, Ttc19, Ttc21a, Ttc5, Tubb2b, Tubgcp5, Tufm, Tusc1,
Txlna, Txndc11, Txndc9, Tyk2, Tyw2, Ubb, Ube2h, Ube2j1, Ube2l3, Ube2r2, Ube2s, Ube4a, Ubl5, Ubl7, Ubr2, Ucp2, Uqcrb, Uqcrh, Usf1, Usp28, Usp5, Uspl1, Utp14a, Uty, Uxt,
Vamp1, Vbp1, Vcl, Vcp, Vezt, Vkorc1l1, Vps11, Vps33b, Vps45, Blm, Vps54, Wac, Wbp1, Wbp2, Wdfy1, Wdr12, Wdr13, Wdr36, Wdr41, Wdr45, Wdr53, Wdr59, Wee1, Wiz, Wnk1,
Wrn, Wwox, Xkr5, Rad51, Xrn2, Yars2, Yipf1, Ylpm1, Ythdf2, Zbed3, Zbtb3, Zbtb37, Zbtb41, Zbtb7a, Zbtb8os, Zc3h10, Zc3hc1, Zcchc10, Zcchc7, Zcchc8, Zfand2a, Zfp1, Zfp62, Zmym1, Znhit1,
Znhit3, Znrf2, Zscan2, Zwint, Zzz3

Gene list: HOXB4 20404135 ChIP-ChIP EML Mouse
Study: PMID:20404135
